t52-hippocampus_male_1w
Rattus norvegicus (genes given as human orthologs), Harmonizome dataset MoTrPAC Rat Endurance Exercise Training

rat tissue sample identified by [tissue]_[sex]_[age in weeks] (Molecular Transducers of Physical Activity Consortium)

Set type: tissue sample
Association: gene-tissue sample association by differential expression of gene across tissue samples
Measurement: gene expression by RNA-seq

High expression (133):
TCF21 IL20RB CLEC12B TBX5 DNAJC22 TRAF1 MUSK GATA6 TMEM184A MGST2 RBM47 TBX10 TRPV4 RAB11FIP1 ASB6 ACE THBS4 BCL2L15 FBXO24 SLC4A2 GCK NAPSA NOL7 AGPAT2 AQP1
DDIAS PPP1R3B MFRP EHHADH PRSS36 PMFBP1 ITPRIPL1 KCNE2 KL PON3 NOX4 SOSTDC1 CPA4 FAM167B TFPI2 MSR1 FAT4 SLC12A7 FIGNL2 CHRNA1 GATC XPA LYST XKR8 RFLNB
FOLR1 LRAT ACSM3 KCNQ1 PLD6 LYPD3 SYTL3 CCDC68 ILDR1 PITPNM2 FGF16 SHLD1 PI4K2B SS18 TGM4 PPP2CA SERPINF2 IFI35 KRT18 PPL SPAG8 HEXIM1 MAP7D3 TENT5A CDH3
MRPL52 PDCD7 TLL2 MTMR12 MCM10 ISL1 CDKN3 FAM185A MYL4 DCT GIGYF2 SNRNP35 SP2 SCUBE3 MDK ZKSCAN4 NOTCH2 ICE2 TAF6 CLIC6 CASP8 ODAD4 CFAP126 SVEP1 RMP64
OSM F5 XCL1 DBF4 AK7 EIF4A3 CLDN2 SMAD3 FHIP1A RBM8A PLAAT5 THBS2 NPNT CHEK2 KCNJ13 MYOC LYAR UPK1A MEPCE CRYBG1 CHMP6 NT5DC2 BRWD3 CENPQ SBK2
CORIN PHACTR2 CR1L HNF4A FUCA1 SMOC2 CAPS2 DDB2

Low expression (128):
- IL15 (interleukin 15)
- GFRA3 (GDNF family receptor alpha 3)
- CASZ1 (castor zinc finger 1)
- GCH1 (GTP cyclohydrolase 1)
- IMPG2 (interphotoreceptor matrix proteoglycan 2)
- CNGB1 (cyclic nucleotide gated channel subunit beta 1)
- ALOX15 (arachidonate 15-lipoxygenase)
- TRPM1 (transient receptor potential cation channel subfamily M member 1)
- GNAT2 (G protein subunit alpha transducin 2)
- ARHGAP24 (Rho GTPase activating protein 24)
- TPH1 (tryptophan hydroxylase 1)
- CHRNB4 (cholinergic receptor nicotinic beta 4 subunit)
- SCNN1B (sodium channel epithelial 1 subunit beta)
- MLKL (mixed lineage kinase domain like pseudokinase)
- IGSF9 (immunoglobulin superfamily member 9)
- GABRR1 (gamma-aminobutyric acid type A receptor subunit rho1)
- TMEM102 (transmembrane protein 102)
- PLA2R1 (phospholipase A2 receptor 1)
- CAMK2D (calcium/calmodulin dependent protein kinase II delta)
- RGS18 (regulator of G protein signaling 18)
- TMPRSS9 (transmembrane serine protease 9)
- GATA5 (GATA binding protein 5)
- IRX3 (iroquois homeobox 3)
- MLPH (melanophilin)
- SCN7A (sodium voltage-gated channel alpha subunit 7)
- VWA7 (von Willebrand factor A domain containing 7)
- GNB3 (G protein subunit beta 3)
- ESM1 (endothelial cell specific molecule 1)
- ROM1 (retinal outer segment membrane protein 1)
- DCHS2 (dachsous cadherin-related 2)
- LRRC8E (leucine rich repeat containing 8 VRAC subunit E)
- ASMT (acetylserotonin O-methyltransferase)
- PPEF2 (protein phosphatase with EF-hand domain 2)
- GIMAP5 (GTPase, IMAP family member 5)
- SLC24A1 (solute carrier family 24 member 1)
- IRF7 (interferon regulatory factor 7)
- ATP7B (ATPase copper transporting beta)
- TEX14 (testis expressed 14, intercellular bridge forming factor)
- TGIF1 (TGFB induced factor homeobox 1)
- TMEM179B (transmembrane protein 179B)
- TSPAN9 (tetraspanin 9)
- KIF19 (kinesin family member 19)
- ILF3 (interleukin enhancer binding factor 3)
- TNK1 (tyrosine kinase non receptor 1)
- DDC (dopa decarboxylase)
- BST1 (bone marrow stromal cell antigen 1)
- ANO1 (anoctamin 1)
- TEX13B (testis expressed 13B)
- CBLN3 (cerebellin 3 precursor)
- GIMAP7 (GTPase, IMAP family member 7)
- GEM (GTP binding protein overexpressed in skeletal muscle)
- HPCAL1 (hippocalcin like 1)
- CDT1 (chromatin licensing and DNA replication factor 1)
- COL15A1 (collagen type XV alpha 1 chain)
- EYA2 (EYA transcriptional coactivator and phosphatase 2)
- USB1 (U6 snRNA biogenesis phosphodiesterase 1)
- ACTL7B (actin like 7B)
- ZC3HC1 (zinc finger C3HC-type containing 1)
- SNX12 (sorting nexin 12)
- ASIC2 (acid sensing ion channel subunit 2)
- SNAP29 (synaptosome associated protein 29)
- ACTL7A (actin like 7A)
- EFR3A (EFR3 homolog A)
- OASL (2'-5'-oligoadenylate synthetase like)
- ADRA2B (adrenoceptor alpha 2B)
- PI15 (peptidase inhibitor 15)
- SHQ1 (SHQ1, H/ACA ribonucleoprotein assembly factor)
- TTC6 (tetratricopeptide repeat domain 6)
- DLGAP5 (DLG associated protein 5)
- USP18 (ubiquitin specific peptidase 18)
- CEL (carboxyl ester lipase)
- ABRAXAS1 (abraxas 1, BRCA1 A complex subunit)
- EGFLAM (EGF like, fibronectin type III and laminin G domains)
- MTBP (MDM2 binding protein)
- SLC10A3 (solute carrier family 10 member 3)
- KDM8 (lysine demethylase 8 (putative))
- RBMS1 (RNA binding motif single stranded interacting protein 1)
- CRCP (CGRP receptor component)
- MAB21L1 (mab-21 like 1)
- RAB19 (RAB19, member RAS oncogene family)
- NTHL1 (nth like DNA glycosylase 1)
- DMRTA1 (DMRT like family A1)
- KPNA2 (karyopherin subunit alpha 2)
- PSTPIP2 (proline-serine-threonine phosphatase interacting protein 2)
- MAT2A (methionine adenosyltransferase 2A)
- FANCD2 (FA complementation group D2)
- RSRC2 (arginine and serine rich coiled-coil 2)
- RBM46 (RNA binding motif protein 46)
- CCDC150 (coiled-coil domain containing 150)
- SLC26A4 (solute carrier family 26 member 4)
- TTC32 (tetratricopeptide repeat domain 32)
- SFR1 (SWI5 dependent homologous recombination repair protein 1)
- LILRB2 (leukocyte immunoglobulin like receptor B2)
- OSMR (oncostatin M receptor)
- MISP (mitotic spindle positioning)
- CCDC158 (coiled-coil domain containing 158)
- HIVEP1 (HIVEP zinc finger 1)
- GLT8D2 (glycosyltransferase 8 domain containing 2)
- ST14 (ST14 transmembrane serine protease matriptase)
- RERGL (RERG like)
- DUS4L (dihydrouridine synthase 4 like)
- TRIM69 (tripartite motif containing 69)
- SAMD11 (sterile alpha motif domain containing 11)
- TICRR (TOPBP1 interacting checkpoint and replication regulator)
- PVR (PVR cell adhesion molecule)
- PTPMT1 (protein tyrosine phosphatase mitochondrial 1)
- DDX60 (DExD/H-box helicase 60)
- CDC14A (cell division cycle 14A)
- ECSCR (endothelial cell surface expressed chemotaxis and apoptosis regulator)
- PPIG (peptidylprolyl isomerase G)
- MYO1C (myosin IC)
- TIGD3 (tigger transposable element derived 3)
- BAZ1A (bromodomain adjacent to zinc finger domain 1A)
- KCTD10 (potassium channel tetramerization domain containing 10)
- TNFRSF9 (TNF receptor superfamily member 9)
- SCML2 (Scm polycomb group protein like 2)
- ATP2A3 (ATPase sarcoplasmic/endoplasmic reticulum Ca2+ transporting 3)
- HS3ST6 (heparan sulfate-glucosamine 3-sulfotransferase 6)
- HCAR2 (hydroxycarboxylic acid receptor 2)
- LRRC17 (leucine rich repeat containing 17)
- LLGL2 (LLGL scribble cell polarity complex component 2)
- RTL9 (retrotransposon Gag like 9)
- CDKN2C (cyclin dependent kinase inhibitor 2C)
- APRT (adenine phosphoribosyltransferase)
- CHRAC1 (chromatin accessibility complex subunit 1)
- METTL26 (methyltransferase like 26)
- KLF6 (KLF transcription factor 6)
- EFCAB14 (EF-hand calcium binding domain 14)
